Organism: Homo sapiens
Source: miEAA, NPInter mature

microRNAs (29):
hsa-miR-1207-3p, hsa-miR-650, hsa-miR-3173-3p, hsa-miR-144-3p, hsa-miR-424-5p, hsa-miR-423-3p, hsa-miR-147b-3p, hsa-miR-149-3p, hsa-miR-140-3p, hsa-miR-194-3p, hsa-miR-151a-3p, hsa-miR-129-5p, hsa-miR-216a-3p, hsa-miR-652-3p, hsa-miR-125b-5p, hsa-miR-3184-5p, hsa-miR-27b-3p, hsa-miR-3681-3p, hsa-miR-16-1-3p, hsa-miR-15b-5p, hsa-miR-4257, hsa-miR-486-3p, hsa-miR-489-3p, hsa-miR-1827, hsa-miR-1321,
hsa-miR-497-3p, hsa-miR-615-3p, hsa-miR-503-3p, hsa-miR-195-3p

microRNA set: SUPT6H
